GO term: cellular response to caloric restriction
Species: Sus scrofa
Database: Gene Ontology annotations
Description: Any process that results in a change in state or activity of a cell or an organism (in terms of movement, secretion, enzyme production, gene expression, etc.) as a result of a of caloric restriction, insufficient food energy intake.
Identifier: GO:0061433
Parent terms: is a cellular response to stress; is a response to caloric restriction
Aspect: biological process
Evidence codes: IEA electronic annotation

Genes annotated directly (1):
- SIRT2 (sirtuin 2): involved in, IEA
